Cell type: Progenitor cell, Undefined, Glioblastoma
Species: Homo sapiens
Database: CellMarker 2.0
Papers: CD166/activated leukocyte cell adhesion molecule is expressed on glioblastoma progenitor cells and involved in the regulation of tumor cell invasion. Neuro-oncology 2011 (PMID 22166264)
Tissue: Undefined
Condition: Glioblastoma

Marker genes (1):
- ALCAM (activated leukocyte cell adhesion molecule): experiment (PMID 22166264)
